Signature: StemCell_Chiba06_62genes
Species: Homo sapiens
Database: GeneSigDB
Description: Supplementary Table1. Upregulated (>2.0) genes in both Huh7 and PLC/PRF/5 SP cells *Reported to be involved in non-hepatic origin cancer previously. **Reported to be involved in HCC previously.  EST  expressed sequence tag.
Tissue: Stem Cell
Study organism: Human
Platform: affy_U133Plus2
Source paper: PMID 16799977, tableS11

Genes (37):
- AKR1C1 (aldo-keto reductase family 1 member C1)
- BCO2 (beta-carotene oxygenase 2)
- CDH22 (cadherin 22)
- CHM (CHM Rab escort protein)
- CYP2E1 (cytochrome P450 family 2 subfamily E member 1)
- DIP2B (DIP2 acetate--CoA ligase B (putative))
- EXOSC6 (exosome component 6)
- F2RL1 (F2R like trypsin receptor 1)
- FAM111B (FAM111 trypsin like peptidase B)
- FGF18 (fibroblast growth factor 18)
- FOLR1 (folate receptor alpha)
- FOSL2 (FOS like 2, AP-1 transcription factor subunit)
- FOXH1 (forkhead box H1)
- HELZ (helicase with zinc finger)
- HOXA13 (homeobox A13)
- ID4 (inhibitor of DNA binding 4)
- MSH6 (mutS homolog 6)
- MYCNOS (MYCN opposite strand)
- NCOA7 (nuclear receptor coactivator 7)
- PCGF5 (polycomb group ring finger 5)
- PHEX (phosphate regulating endopeptidase X-linked)
- PPP1R3E (protein phosphatase 1 regulatory subunit 3E)
- PRSS3 (serine protease 3)
- RAB40C (RAB40C, member RAS oncogene family)
- RNFT1 (ring finger protein, transmembrane 1)
- RTN4 (reticulon 4)
- RTTN (rotatin)
- SBNO1 (strawberry notch homolog 1)
- TAB2 (TGF-beta activated kinase 1 (MAP3K7) binding protein 2)
- TCERG1 (transcription elongation regulator 1)
- TM4SF1 (transmembrane 4 L six family member 1)
- TMF1 (TATA element modulatory factor 1)
- TRPM3 (transient receptor potential cation channel subfamily M member 3)
- UST (uronyl 2-sulfotransferase)
- XRCC5 (X-ray repair cross complementing 5)
- ZNF548 (zinc finger protein 548)
- ZNF808 (zinc finger protein 808)
